microRNA set: protein maturation by protein folding (GO:0022417)
Species: Homo sapiens
Database: miEAA, GO Annotations indirect mature

microRNAs (234):
hsa-miR-5192, hsa-miR-7-5p, hsa-miR-5008-5p, hsa-miR-151b, hsa-miR-342-3p, hsa-miR-4472, hsa-miR-4749-5p, hsa-miR-5010-5p, hsa-miR-15b-5p, hsa-miR-3945, hsa-miR-199a-5p, hsa-miR-6752-5p, hsa-miR-6732-5p, hsa-miR-4534, hsa-miR-6731-5p, hsa-miR-4739, hsa-miR-181b-5p, hsa-miR-21-5p, hsa-miR-1237-5p, hsa-miR-320a-3p, hsa-miR-1909-3p, hsa-miR-4676-5p, hsa-miR-1321, hsa-miR-4261, hsa-miR-4756-5p,
hsa-miR-3672, hsa-miR-6848-5p, hsa-miR-4651, hsa-miR-122-5p, hsa-miR-4510, hsa-miR-561-5p, hsa-miR-4693-3p, hsa-miR-6889-5p, hsa-miR-410-3p, hsa-miR-374a-5p, hsa-miR-889-3p, hsa-miR-148a-5p, hsa-miR-6883-5p, hsa-miR-181c-5p, hsa-miR-4665-5p, hsa-miR-6721-5p, hsa-miR-875-3p, hsa-miR-543, hsa-miR-6783-3p, hsa-miR-5681a, hsa-miR-516a-5p, hsa-miR-6797-5p, hsa-miR-4476, hsa-miR-4533, hsa-miR-6830-5p,
hsa-miR-1252-3p, hsa-miR-367-3p, hsa-miR-3125, hsa-miR-4738-5p, hsa-miR-4697-5p, hsa-miR-5692b, hsa-miR-203a-3p, hsa-miR-6870-5p, hsa-miR-7110-5p, hsa-miR-6853-5p, hsa-miR-6773-5p, hsa-miR-149-5p, hsa-miR-4447, hsa-miR-5197-3p, hsa-miR-34a-5p, hsa-miR-4728-5p, hsa-miR-7111-5p, hsa-miR-548e-3p, hsa-miR-5698, hsa-miR-6130, hsa-miR-6876-5p, hsa-miR-3690, hsa-miR-5692c, hsa-miR-6785-5p, hsa-miR-1275,
hsa-miR-92a-3p, hsa-miR-1914-3p, hsa-miR-6795-5p, hsa-miR-1908-5p, hsa-miR-6787-5p, hsa-miR-4253, hsa-miR-378a-3p, hsa-miR-374b-5p, hsa-miR-4488, hsa-miR-1225-3p, hsa-miR-1250-3p, hsa-miR-6835-3p, hsa-miR-1277-5p, hsa-miR-4282, hsa-miR-766-5p, hsa-miR-6864-3p, hsa-miR-4779, hsa-miR-216a-5p, hsa-miR-637, hsa-miR-3646, hsa-miR-513c-3p, hsa-miR-6089, hsa-miR-363-3p, hsa-miR-548f-3p, hsa-miR-7106-5p,
hsa-miR-24-3p, hsa-miR-663a, hsa-miR-137-3p, hsa-miR-6849-3p, hsa-miR-7847-3p, hsa-miR-412-3p, hsa-miR-433-3p, hsa-miR-4468, hsa-miR-6722-3p, hsa-miR-2278, hsa-miR-15a-5p, hsa-miR-575, hsa-miR-3195, hsa-miR-665, hsa-miR-1268a, hsa-miR-873-3p, hsa-miR-6127, hsa-miR-219b-3p, hsa-miR-6782-5p, hsa-miR-3925-5p, hsa-miR-302f, hsa-miR-4723-5p, hsa-miR-6862-5p, hsa-miR-1245b-3p, hsa-miR-1343-3p,
hsa-miR-451b, hsa-miR-6887-5p, hsa-miR-577, hsa-miR-6842-5p, hsa-miR-874-5p, hsa-miR-8085, hsa-miR-103a-3p, hsa-miR-6894-5p, hsa-miR-6738-5p, hsa-miR-4271, hsa-miR-3116, hsa-miR-424-5p, hsa-miR-1910-5p, hsa-miR-181d-5p, hsa-miR-6716-3p, hsa-miR-6133, hsa-miR-3141, hsa-miR-6846-5p, hsa-miR-6771-3p, hsa-miR-6761-5p, hsa-miR-6124, hsa-miR-124-3p, hsa-miR-1268b, hsa-miR-3175, hsa-miR-608,
hsa-miR-6724-5p, hsa-miR-1-3p, hsa-miR-16-5p, hsa-miR-296-5p, hsa-miR-6878-5p, hsa-miR-6777-5p, hsa-miR-181a-5p, hsa-miR-653-5p, hsa-miR-519e-5p, hsa-miR-6780b-5p, hsa-miR-369-3p, hsa-miR-5011-5p, hsa-miR-711, hsa-miR-218-5p, hsa-miR-6838-5p, hsa-miR-4784, hsa-miR-548az-3p, hsa-miR-136-5p, hsa-miR-5582-3p, hsa-miR-1253, hsa-miR-375-3p, hsa-miR-6505-3p, hsa-miR-5194, hsa-miR-4525, hsa-miR-6838-3p,
hsa-miR-513a-3p, hsa-miR-151a-5p, hsa-miR-3664-3p, hsa-miR-548a-3p, hsa-miR-195-5p, hsa-miR-26b-5p, hsa-miR-1304-5p, hsa-miR-6807-5p, hsa-miR-1249-5p, hsa-miR-4428, hsa-miR-92b-3p, hsa-miR-106a-3p, hsa-miR-6077, hsa-miR-515-5p, hsa-miR-1207-5p, hsa-miR-548c-3p, hsa-miR-4638-3p, hsa-miR-3662, hsa-miR-25-3p, hsa-miR-6742-3p, hsa-miR-6825-5p, hsa-miR-3150b-3p, hsa-miR-6783-5p, hsa-miR-3148, hsa-miR-497-5p,
hsa-miR-7154-3p, hsa-miR-4633-5p, hsa-miR-3179, hsa-miR-505-5p, hsa-miR-4725-3p, hsa-miR-4496, hsa-miR-548ar-3p, hsa-miR-1266-5p, hsa-miR-4743-5p, hsa-miR-4518, hsa-miR-149-3p, hsa-miR-423-3p, hsa-miR-625-5p, hsa-miR-33a-3p, hsa-miR-6766-5p, hsa-miR-6765-5p, hsa-miR-3606-3p, hsa-miR-6756-5p, hsa-miR-939-3p, hsa-miR-4781-3p, hsa-miR-6852-5p, hsa-miR-32-5p, hsa-miR-541-5p, hsa-miR-4706, hsa-miR-6129,
hsa-miR-4763-3p, hsa-miR-3916, hsa-miR-4302, hsa-miR-199b-5p, hsa-miR-6859-5p, hsa-miR-765, hsa-miR-4262, hsa-miR-92a-2-5p, hsa-miR-486-3p
